Set: SilvsDDA-DDA only DDA vs Sil
Species: Homo sapiens
Database: Enrichr library Enrichr Users Contributed Lists 2020
Set type: gene lists contributed by users
Resource: https://maayanlab.cloud/Enrichr

Genes (267):
SPRR2E MYH4 ZG16B KRT33A AMY1C CFHR3 CD9 AMY1B IGKV1-12 BTD STRADB NME2 DSC1 SORD CCL18 KRT86 PYGM ADH1C CCDC180 IGHV1-45 PRG4 PKP1 NT5E F7 COL18A1
COL6A1 S100A8 CASP4 AMY2A IGHV3-21 HNRNPA1L2 GRHPR RARRES2 TYMP SERPINB4 FBLN1 CCL3L1 SPRR2B NME1-NME2 CPB2 IGHV1-69 KRT25 IGKV1D-33 EFEMP1 PF4 LGALS7 C1QTNF3 IGKV1D-43 ANG ATRN
IGLC3 FCN2 SBSN CENPF TGM1 EPPK1 CFHR1 IGKV6D-41 FHAD1 PLTP IGHV1-3 FLG2 ITLN2 HBB SERPINA5 SPRR2G CCL3 SPRR2A KRTAP2-2 PGAM2 MFAP4 PLEC DPP4 IGHV3OR16-8 ASPDH
IGHV3-64D KRTAP11-1 ARG1 CASP5 LGALS3 LCP1 FCGR3B CFHR2 PXDN IGHV1-46 LCORL MYL1 KRT84 ATP13A3 EIF5AL1 ANGPTL3 NME2P1 IGHV1-24 CFHR4 KRT85 MPO EIF5A CFD FAH HTRA1
KRTDAP KRT82 KRT72 HGFAC HBD KRTAP2-1 FBLN5 TYW1 IGHV1-58 VTI1B ITLN1 BPIFB1 CKM SERPINB5 FBP1 SLC2A1 SAA1 KRT15 ADH1B F10 CASQ1 IGKV1-8 IGHV1OR15-9 DEFA5 PPBP
THBS1 KRT12 TNC KRT35 RACK1 INHBC CDSN IGKV1D-8 VNN1 IGHV3-66 HAL IGLV4-60 MAT1A ANGPTL6 IGHV3OR16-10 IGHV1-69D IGHV2-26 AMY2B MYH7 TYW1B IGHV1-69-2 C2 COLEC11 PLXDC2 IGHV3-64
PCOLCE DBH IGHV3-9 IGHV1-18 IGHV3-53 IGHV3-13 FCN1 IGHV3-20 LGALS7B TPM1 PLA2G2A TSKU C1RL EFEMP2 COLEC10 BMP1 PROC ADAMTS13 IGHV3-74 IGHV3-30-3 IGHV7-4-1 IGHV3-30-5 PCK2 MBL2 EIF4A1
KRTAP2-3 ADCY6 RAP1B IGLV4-3 IGHV1-2 IGKV1OR2-108 ASS1 SPRR2F GPT MYH2 APOC4 RNASE4 TKFC SERPINA6 PCYOX1 INHBE BCHE CNDP1 AMY1A F8 KRT83 HNRNPA1 HSPG2 TOR3A KRT36
CPS1 SET ALDOB SPRR2D LRP1 HNRNPA1L3 ASL KRT75 CST3 PF4V1 CSTA IGHD KPRP IGHV6-1 IGLV4-69 CD81 TMEM198 IGHV3-23 SERPINB12 LCAT RAP1BL MYH1 FTCD ASPRV1 CRTAC1
LPL QPCT IGHV7-81 ATP2A2 DNPEP ADH4 DMKN NID1 IGKV1-33 CCL3L3 TEX2 IGFBP3 IGLC6 IGHV1-8 SERPINA10 SAA2 CELSR2 PROZ ADH1A IGHV3-43 SERPINB3 KRT27 SETSIP IGHV1OR21-1 SPRR1B
IGHV3-30 KRT71 KRTAP2-4 FCGR3A IGLC2 CD36 STOM BLMH IGHV3-33 NCCRP1 IGHV1OR15-1 PTX3 TGM3 ACY1 COMP IGHV1-38-4 SHBG
